Organism: Drosophila melanogaster
Source: FlyEnrichr library Anatomy GeneRIF Predicted zscore
Set type: genes predicted for the term from their co-expression with genes already linked to it

Genes (10):
- EcR (Ecdysone receptor)
- Wnt5 (Wnt oncogene analog 5)
- AGO1 (Argonaute-1)
- ed (echinoid)
- Cirl (Calcium-independent receptor for alpha-latrotoxin)
- noc (no ocelli)
- N (Notch)
- shg (shotgun)
- Inx2 (Innexin 2)
- drl (derailed)

Set: adult
